Gene list: heph
Organism: Homo sapiens
Source: Harmonizome dataset GeneRIF Biological Term Annotations
Set type: biological term
Association: gene-biological term associations from literature-supported statements describing functions of genes
Measurement: association by literature curation
hephaestin. This gene encodes a member of the multicopper oxidase protein family. The encoded protein is involved in the transport of dietary iron from epithelial cells of the intestinal lumen into the circulatory system, and may be involved in copper transport and homeostasis. In mouse, defects in this gene can lead to severe microcytic anemia. Alternative splicing results in multiple transcript variants. [provided by RefSeq, Aug 2013] (NCBI Entrez Gene Database, 9843)

Genes (2):
- HEPH (hephaestin)
- SLC40A1 (solute carrier family 40 member 1)
